# Group I intron splicing

Organism: Candidozyma auris
Source: Gene Ontology annotations
Aspect: biological process
Evidence codes: IEA electronic annotation

The splicing of Group I introns. This occurs by a ribozymic mechanism where the intron sequence forms a distinct 3D structure, characteristic of Group I introns and involved in determining the locations of the splice sites (there do not appear to be consensus splice site sequences) as well as having a role in catalyzing the splicing reactions, though protein factors are also required in vivo. Splicing occurs by a series of two transesterification reactions, generally with exogenous guanosine as the initiating nucleophile. The intron is excised as a linear piece (though it may subsequently circularize).

Genes annotated directly (1):
- B9J08_002620: acts upstream of or within, IEA

Identifier: GO:0000372
Parent terms: is a RNA splicing, via transesterification reactions with guanosine as nucleophile
